# cold resistant

Organism: Caenorhabditis elegans
Source: WormBase phenotype annotations

Animals exhibit increased ability to survive at low temperatures compared to controls.

Genes whose perturbation gives this phenotype (8):
- ets-4 (Transcription factor ets-4): (allele) WBPaper00064473
- endu-2 (EndoU domain-containing protein): (allele) WBPaper00055032; (allele) WBPaper00056217
- gsp-4 (Serine/threonine-protein phosphatase PP1-delta): (allele) WBPaper00049736
- gsp-3 (Serine/threonine-protein phosphatase PP1-gamma): (allele) WBPaper00049736
- kqt-2 (Ion transport domain-containing protein): (allele) WBPaper00056217
- age-1 (Phosphatidylinositol 3-kinase age-1): (allele) WBPaper00040208
- daf-2 (Insulin-like receptor subunit beta;Protein kinase domain-containing protein;receptor protein-tyrosine kinase): (allele) WBPaper00064473
- metl-5 (rRNA N(6)-adenosine-methyltransferase metl-5): (allele) WBPaper00059765

Identifier: WBPhenotype:0002421
Synonyms: cold tolerant
Parent terms: is a organism temperature response variant
